# familial temporal lobe epilepsy 3

Organism: Rattus norvegicus
Source: Rat Genome Database disease ontology annotations
Evidence codes: ISO sequence orthology

A temporal lobe epilepsy characterized by simple or complex partial seizures often accompanied by intense feelings of deja or altered awareness and that has material basis in variation in the chromosome region 4q13.2-q21.3.

Genes annotated directly (1):
- Abcb1a (ATP binding cassette subfamily B member 1A): ISO PMID:24590840

Identifier: DOID:0060750
Synonyms: epilepsy, familial mesial temporal lobe; ETL3; FMTLE
Parent terms: is a autosomal dominant disease; is a temporal lobe epilepsy; is a Drug Resistant Epilepsy
